# MTOR (mechanistic target of rapamycin kinase) (part 1 of 2)

Organism: Homo sapiens
Source: TFLink, small- and large-scale evidence

Targets (5065):
EMID1, SPOP, DGAT2, KPNB1, FAU, BPHL, TMEM9B, BRPF1, CNP, BTBD2, SNAPC4, MAU2, PGC, PPP4R1, FERMT2, GPR63, IKZF4, GCHFR, ZNF565, KDELR1, RESF1, CFAP61, MAN2B2, SLX4, YAP1,
RAB29, P2RY6, FTCD, LRFN3, SMYD4, CREM, HERC3, FCHO1, RAD9B, DDIT3, PCBP3, PLOD3, MME, IMMT, ZNF436, CCDC57, NDUFA11, MAPKAPK5, MTCL2, MXD4, WARS2, NHLH2, ARHGAP44, MLF1, JARID2,
CDS2, CCNDBP1, YRDC, TDRKH, PGAM1, ZNF667, C2CD3, ZNF112, FANCD2, ZNF792, PDK4, CD3E, AKR1B1, POP1, CAND1, EEF2K, LSR, CACNA1D, ISY1, SLC45A4, INSR, SLC12A1, ZBTB6, TTYH2, SCAF8,
LPIN1, DLGAP5, POLI, ZNF24, KDM5D, AFG2A, CBLL1, OGA, BHMT2, RBM8A, LRP2BP, SYNJ1, TAS1R1, RBM39, TSPAN10, CACNG2, MKRN2OS, CPPED1, NOTCH2NLA, ZNF677, CCDC90B, ADAMTSL5, NAA80, CHKA, SUCLG1,
WDR90, PABPC4, AK5, ALDOA, CHRNB1, BRK1, QTRT1, DISP2, THAP11, NEURL2, EIF3B, ZNF205, KCNS2, ALOX5, GGT1, HEMK2, PKM, RETSAT, WDR36, FAM47E, KCNIP2, CNOT4, ZNF317, CFAP99, FAR1,
NXPH3, ZNF589, CPEB3, ANAPC5, NDOR1, SAE1, DNMT1, GRPEL2, IQGAP3, UBE2E1, AGO2, LCORL, PARK7, HOMER3, ANKRD62, GPKOW, NSD3, MLH3, RUNX1T1, FAM161B, WDR74, TMEM117, RAB39A, MAP4K3, FOS,
SYTL5, DYNC1H1, SLC7A11, MADD, POGLUT2, ZMYM4, ARHGAP1, IARS1, KIDINS220, SLC7A5, ALS2CL, CAPN15, THAP12, SWSAP1, DFFA, RAB11FIP1, BCL7B, GMNC, ABCB8, ATP6V0E2, ANG, CEP70, RHBDD1, SIX5, ADCK1,
RPS17, RNF7, NGEF, NOC4L, TNPO2, KDM3B, CCNH, RNASEK, HIF1AN, LHFPL4, SLC37A3, CCDC117, RNF44, AFF4, SPECC1L, ZFYVE28, SLIRP, CDKN2D, RPL27A, UTP20, MRTFB, CCNE1, AK2, ZSCAN9, CREBRF,
AKAP17A, SCML2, DOCK4, MGAT5, CYP11A1, SPRED2, DNAJC2, NRXN1, NOS3, PRRT1B, PPFIBP2, TFEB, ITLN2, PTPN9, H2AC11, ABLIM3, RBPJ, DOT1L, GPAM, MMACHC, NXPH1, RECQL5, PAIP1, CLDN12, PRKAA2,
DHX38, PIK3C3, RNF130, PA2G4, GFM1, CYP51A1, TAMM41, PTCH1, SLC25A19, ARSK, FFAR3, PLCB1, MAP3K7CL, HTRA2, PLOD2, EML1, IFI44, EIF2B4, CDNF, SETX, MAT2B, BUB1B, SLC35D4, SH2D6, NAT1,
RNF224, UGT2B28, DYRK3, TRIR, KRT8, CBX3, PACS2, NHLRC1, CLTCL1, F13A1, STAT3, NUMA1, ADGRL2, EXOC3, TPR, IGF2BP3, CEBPA, SPMAP2, PPP1R37, DRAM2, ABCA8, NT5C, SUGP1, HEMK1, FGGY,
CRLF3, TIAL1, RPL7A, SLC4A1AP, ACVR1B, ATMIN, PSTK, VPS13C, YIF1B, DEFB132, DENND4B, B4GALT7, ZNF75A, MFAP3L, PLEKHG4, TMEM260, COPS2, RCOR3, SGTA, THSD4, TRAPPC13, KYAT1, COP1, USP53, ATP11A,
SYNM, RASIP1, LARS2, RPS6KB1, TBC1D2B, ATP5PO, ARL4A, MON1A, FBXO48, SMAGP, SEZ6, KCNC1, GMFB, MRPL34, ITM2C, PHF8, KPNA5, TZMP1, ATP5MJ, ZNF224, SYTL4, UBC, ZNF232, C5, PRLHR,
FAM133B, AP1S3, YME1L1, CHST12, POPDC1, SKIC8, GPAT4, PUF60, ARPIN-AP3S2, DAGLB, ELFN2, TMEM79, PAK4, POLR2B, RBM25, MICAL2, ALDH3A2, RHEB, SLC25A24, VPS72, KY, ZSWIM6, ZNF226, NYAP2, WRAP53,
TMEM87B, RAB27A, EXOSC6, CEND1, SMIM19, LOXL3, TBL3, SP4, PITRM1, NRF1, MARK3, DARS1, KIF21A, PARP2, UXT, DUSP11, SEC24A, JMJD4, RANGAP1, NDUFC2, MYADM, PAK2, MRPS6, TMED9, MRPS12,
SYT3, WDR43, MRPS31, MED15, TSC1, WWC3, VPS37B, MTMR14, MRPL36, TSN, MED23, LYPLAL1, NOS1, CLDN8, DYNLL1, OR10H4, TMEM273, NIBAN2, RAB30, NMBR, TXNRD1, TRA2B, MADCAM1, DHX58, L3MBTL2,
SLC25A44, NCOA6, CNTN1, STYK1, GNPTG, BICD1, RREB1, TAF5, MTMR10, GPR176, ITGA3, PITX1, SLC12A7, DYM, SYN1, KIAA0232, TAS2R14, BIRC2, PAQR4, CD70, S100A9, NFASC, PER1, GNS, POLR2E,
DIP2C, SAMD14, ANKRD13C, DHRS13, CSMD1, NFATC1, OLIG1, SPC24, RPS7, C1orf159, ELMO2, LINGO1, NBPF14, COX16, REEP3, PIGK, PRR5L, CIC, PCNX3, DDX51, ZNF337, JAK2, PPM1E, SLC48A1, AJUBA,
ARFIP1, URGCP, UGT2B11, ADAT3, GABRA1, CIDEB, AUP1, PUM1, DAB2, C2orf42, ST8SIA6, TUT1, DGLUCY, MANF, TESC, STK38L, PTGES3, WASHC2A, ECHDC3, SHANK2, TM7SF3, TPH2, IGSF8, SNX30, FHAD1,
ANKRD20A8P, RPS3A, SVOP, ZNF419, SLC8A2, FEZ2, HES5, SPHK2, DNAH11, EIF1AD, CYP4F8, SUB1, KANSL1L, SNX25, CACNA1A, ACTR1B, KANSL3, MCRIP2, HDHD5, WDR70, ZNF350, MTOR, ZGPAT, S100PBP, PXK,
ITGAE, ZBTB44, SIAH2, DIP2A, ATP5MC3, ZBTB38, PHC1, ACAT1, ANO3, SPEF1, PIK3R1, DNASE1, NDUFA9, IL1RN, CNIH2, MICOS13, KRT14, TTI2, SIPA1L1, CCDC59, KCTD20, ITGB5, STAC, PRR4, CMAS,
PIK3IP1, ESYT2, PALS1, CNOT1, EIF4ENIF1, FAM149B1, ACLY, SEH1L, C16orf89, ASAP1, SPMIP4, PCSK6, ZMIZ1, DIO2, TP53I3, LLGL1, ARHGAP19, GABRG3, TSPYL1, F11R, TRAM1, VEZT, ALDH8A1, GGT7, SLC25A16,
MPND, TMEM70, CALM2, AXIN2, ZC2HC1C, ISG15, NTMT1, RAG1, CNTNAP5, CISD1, HDAC11, GALK2, ADGRL1, LRP6, FBXL9P, WASHC3, TMEM33, JTB, EYA3, GINS3, ATP13A2, ERGIC3, TBC1D20, RRP1B, SLC9D1,
KCNQ4, PROKR1, COPG2, ECHDC2, SMIM3, RBM47, RAB3IP, NSD2, SEC16B, TRAPPC2, DNAAF19, ARL1, GEMIN5, SNX12, PRMT6, CARMIL1, DGKD, DPH6, TSR3, OSCP1, NHSL1, OSBPL3, HERC1, SLC35C1, ZNF717,
MPIG6B, CAPN10, TMEM222, CENPL, IPO7, JMJD1C, ASXL1, RNF214, SLC4A2, ITGB7, PRKAR2A, PPP1R42, CLPB, ZNF687, LMCD1, CSK, NAA35, NECAP2, AK1, NIF3L1, MICU2, TMEM102, OR13A1, TMEM116, VCPKMT,
RANBP17, KCNC3, ZYX, CNEP1R1, RGS3, RNF24, EZH1, RNPC3, ZFHX2, PRDX4, KIF5B, GCFC2, ASB13, PGM3, PASK, SREBF2, CCDC83, RUNDC3B, ZDHHC6, LDHB, PIAS1, TRMT44, ZNF583, PPP1CC, PRUNE1,
SMIM8, ALG8, PCBD1, ZNF37A, ZNRF1, MOB4, ISM1, C1QL4, PTDSS1, ELAVL2, FBXL8, NDUFAF5, ZNF354B, PRRG2, PHTF2, BAZ2A, PTEN, KLF4, CFAP221, NSUN5, TBCEL, SRSF10, TOE1, CHAMP1, DCAKD,
CASTOR1, COMMD1, JAKMIP1, XYLB, MICAL1, REXO2, ZNF775, ZSCAN20, CHFR, ARSD, PTPN5, RPL9, ZNF451, SKP1, TTC12, ALG5, MCRIP1, ANLN, COX7C, FOXO3, BBS1, LARP1B, PUS3, CNTD1, RFC3,
ALYREF, BORCS5, DHX15, LRRC37A3, EXD1, MTM1, KRABD5, SIMC1, CRYM, PCCA, TENT5A, INO80D, YJU2B, UFL1, BASP1, PGLYRP2, AMN1, AAGAB, HIF1A, SRP54, DENND1B, NUDCD1, TCF4, FBXO9, PEX26,
MMP17, ZFP30, ARHGEF17, CCNG2, RYBP, VARS2, RHBDL1, FUS, EOGT, RGS9, WDR45B, INAVA, TSTD3P, ZNF579, RTN1, SRSF2, PCMT1, CXXC1, RAD51B, PEMT, ZNF461, CSRNP2, UBALD2, ZNF221, COLGALT1,
MANEAL, LARP1, BCAS3, ITPRIP, PALB2, ACTA2, GTPBP2, LZIC, ZNF23, PI4K2A, C8orf44, ATP8B4, PXT1, VPS16, STIM2, GPBP1L1, TFAP2C, HGD, TP53, RNF114, ULK4, PARP8, PHF19, ACBD4, HACL2,
NSG2, ALPK1, TIPARP, MAPK12, SPEF2, CFAP45, RBM38, THUMPD1, CD209, TMCC1, MTCL1, RFXANK, ART1, FBXO38, GPR157, ZNF404, RPL15, UNK, EYA1, ERCC6L2, NCKAP1, GRAMD1C, POLR2C, DIP2B, SAMD8,
CBFA2T2, MORC2, SLC35B4, SNRPE, CD72, KATNA1, CRB2, DALRD3, ADGRB3, ROR1, EPB41L4B, ACAD10, CAB39L, UBAC1, SLC38A1, HS3ST1, PDK2, HTR1A, NUDT13, METTL3, CORO7, RUNDC3A, AKIRIN2, TVP23B, RIDA,
AKR1A1, ZNF880, WDR73, CARD14, DIAPH2, IKZF3, EIF2D, LOXL1, SPC25, MLLT6, TACO1, FRMD8, MEF2B, FBXO46, EXOC1, NABP1, NDUFA10, MRPL39, JDP2, BFSP1, RNF19A, FUBP1, SYNDIG1L, SEC22B, NUDT17,
TM9SF1, ARHGAP22, MAPK8IP2, PHF13, RNF216, TSACC, CFAP58, SPHK1, GPR180, THRSP, CTNS, RANBP10, SS18, SLC15A1, SCG3, EP300, NPM3, CMTR2, RBM19, CDA, TCAIM, CEP85L, RALGDS, UTP3, COMMD3,
SLC17A6, CENPW, PARL, NELFA, SEC24D, CGRRF1, ZNF212, GPATCH3, EFCAB8, SCAMP5, SLIT1, ITPR1, CDKL4, CEP57L1, ADNP, LSM10, GHRHR, CWC22, CDC6, MCFD2, UBE2I, PTCD1, MFF, DNAJC24, ZWILCH,
ORMDL3, MED4, CFAP52, KCNT1, HES4, SAT2, RASGRF1, BUB3, EIF5A2, ERVK3-1, GNMT, OR10H3, SLC35F6, AMMECR1, NELFCD, PTPRD, MYBL2, HNRNPH3, USP34, TMEM63C, ZNF696, CYREN, RERG, NVL, RAP1A,
PCOLCE2, FRA10AC1, FAM3C, MTR, SMOX, SPATA24, ANKRD24, GSX1, OMD, BIRC5, BCL6, SP1, VAPB, STEAP1, CA13, GABRB3, SMUG1, STX4, TMOD1, KCTD10, SSUH2, KCNB1, HSPA13, NMUR2, CEP112,
GSK3A, MEAK7, CDK19, FSD1, MTHFD2L, TJP2, PABPC1, ZFAND2A, FTH1, SPRED1, NFATC3, ZNF256, PSMB7, TSC22D4, SCNN1A, SLC2A1, MBTD1, DIMT1, ENDOD1, CHIC2, PHLDA1, PRAF2, RPL29, DNPEP, RBM28,
DNM1, ABTB1, IQCF3, TMEM245, BRD4, TBC1D28, BAZ1B, AHCYL2, PIANP, ATP5PB, TMEM196, KCNC2, RBBP8, RAB3C, N4BP3, EVA1C, SLC35F2, TAOK2, MKKS, ADPGK, LRRC8A, PIP5KL1, NDUFA3, TSPEAR, SMIM14,
SMIM12, SERGEF, GSPT1, SMG6, CPNE7, CYB5A, SF3B6, SH3YL1, TBC1D8, HTR6, TEC, ARNT, SDHAF3, ING4, APBB2, DGCR8, LTF, SHF, TPM1, USP48, ZCCHC7, TOLLIP, TRMT61A, CCDC77, SLC6A11,
NUDT5, ABCA5, GSTZ1, ADGRE2, EGFL7, CTTNBP2, BTBD7, POLR3B, CAPRIN2, MRTFA, ETV3, SCAMP1, COG1, YPEL3, CCDC7, GOLGA7B, ACP2, YDJC, ARHGAP5, ZBED5, NAP1L1, CEP57, NUP58, SYNE4, COXFA4L3,
SNAPIN, DMAC2, PACC1, SELENOW, PEX11B, AKR1D1, AP2A2, TENM3, FBXO22, PAXIP1, MARCKS, ATP5F1D, MED13L, TUBA3D, EPCIP, NACC2, NTHL1, DHX9, TAFA4, EMC10, SPSB3, RFC1, HUS1, LMX1B, PSMA7,
UTS2B, PCSK9, COL1A1, PNPO, MICAL3, CCR10, CDKN3, ESRP2, TCF7L2, CCNE2, KHNYN, ACP3, NANP, SREBF1, FAAP24, INTS14, ZFTA, MYORG, ARRDC1, MBNL1, ZNF185, ARAP1, MGAT1, DCAF10, KCNH1,
VPS37D, TMEM131L, PPP4R2, RHOG, ZSCAN25, ALDH1A3, STARD9, ZDHHC18, ALG1, RMDN1, PARD3B, SF3A2, SENP2, SYNE1, WDR38, KLF6, PRODH2, BCL2L2, KIF13B, PRDM2, PCLO, ALDH18A1, ZCCHC14, DDX31, USP25,
BRAF, PSMG2, CES4A, CALM3, CCDC85C, CA11, KLKB1, MLXIP, ARHGAP29, PCDH1, PLCB4, SEMA6A, PHPT1, ZNF782, EGR4, TRAM2, TRIM41, PTMA, TMEM14C, XRRA1, U2AF2, GSTCD, BCL2L13, SMG5, IMPA2,
BZW1, EPN2, MIIP, GRHL1, UBB, LONP2, VAMP4, NFYC, CYP2E1, PLA2G4B, DCUN1D2, WNK1, TRIM13, TAOK1, TM2D1, KRTAP4-6, PLCG2, UTP23, VLDLR, DNAJC28, KBTBD8, ELAVL3, TCFL5, ZNF784, IQGAP1,
ACOXL, JPT1, SLC30A4, FMC1, GSTP1, NUTM1, HMGCS2, SMG8, KMT2C, DHX36, ATP5MF, MTBP, TCP11L2, KLRC2, CEP120, VPS13B, ELF2, MVB12A, KCTD3, ZNF277, ZNF528, DDX52, MAF1, PPFIA1, TUBGCP4,
ADAMTS7, MRRF, MRPL46, EVI5, DNASE2B, QRICH1, FAM13B, TMT1A, PSD3, PGPEP1, PLK1, HOMER1, ERVW-1, PUM2, TRIM8, RNASE11, SGPL1, TTC9B, TMEM242, PIGBOS1, STXBP1, LSM7, MTERF4, SUMO3, GDF1,
GREB1, GFUS, TMEM168, GAK, WDR25, HARBI1, NPNT, ETFA, LTBP1, PDE4D, DPY19L4, TSR2, COL16A1, RPAP1, ATP6V1G1, RUFY3, PMPCB, COL18A1, PPARD, ARHGDIA, EGF, DYNLL2, TRIM33, DOCK7, TAF3,
CNIH3, STX16, CDK3, MTHFS, RCAN1, PLXDC1, OSBPL5, TM6SF2, PDLIM7, RAD1, TUT7, TFAP2A, RAD51C, STXBP3, TNIP1, DNAJC8, BRWD3, ZNF879, TIMM13, ASMTL, ACTL8, MPLKIP, CIB4, EIF2S2, HSPA8,
NELFB, MRPL50, GPR137C, RPS26, RBPMS, SCNN1D, H1-4, RPRD1B, MAST1, CTDSPL, SNRNP25, RGMB, INSIG1, VOPP1, AKIRIN1, NUP205, IZUMO4, HIBCH, MYH11, ELF3, POM121, DNPH1, CENPS, FAM168A, PDZD8,
ALDH1A2, ZNF736, BTF3, C4orf51, SS18L1, KBTBD7, EFCAB7, PLGRKT, NET1, LCE1C, AARSD1, PKN1, ACTL6B, ALG2, TIMM21, UBE2Q1, PFDN6, UBE2V2, GALNT3, NOL11, CASP2, WDR5, FKBP1A, CLK3, FAT1,
SAMD3, DUS1L, APLF, GDF15, ZNF554, ABAT, ARRDC3, COX7A2, ABT1, LDLRAP1, ZNF282, PTK6, SPAG1, EXD3, SRRM3, MXRA7, GPM6B, RESP18, BTF3L4, ERRFI1, CCZ1B, CCNY, RRP15, DNAJC5B, RCOR2,
RFX1, EPRS1, TCEA2, ZNF799, DPF1, AAMP, MINDY1, NDRG1, SFSWAP, TMBIM1, TANK, PCGF3, NMT1, ZNF551, CFAP54, PPP1R8, TTC17, ARL14EP, LRRK1, COTL1, SEZ6L2, ADRM1, JPH4, LPP, PANK3,
MYBPC1, GALNT11, RPSA, CDC7, JUP, TOP3B, PALLD, PFAS, DUSP28, CLDN16, ANGPTL3, DYSF, GMEB2, SASS6, TMC6, PIM3, CRTC2, GAB1, KIF16B, ARMH3, SCG2, PCBD2, ZUP1, POLE3, LCN12,
KLHL41, NMNAT1, SEMA4A, SFXN5, KRT4, FABP6, SLC38A2, SSR3, ZBTB22, CDAN1, ZZEF1, STAU1, FAM120C, CSNK2B, ACSM3, ZNF585B, NCOA7, FGF7, NINL, CCDC107, PLBD2, ASB6, RBM10, CEPT1, FAAH2,
UNC93B1, GNB1, CIAO2A, KLK15, TXNDC15, SARS2, DTWD1, NEDD8, CARMIL2, CPT1C, SULT1C4, RTN4RL2, ZSWIM4, SETD1B, PMS2, SCAND3, HMGN3, TSEN54, UBE2J2, GSR, GTF3C5, CENPA, RPTOR, CDC42BPB, AAR2,
GMPS, ESF1, PSMD2, PDXP, SNX1, CYCS, DENND4A, BTBD3, SAP30BP, LRP10, SESN3, SMURF1, YIPF6, ZNF76, PAFAH1B3, SNAP29, STK25, EEFSEC, SRCIN1, STX17, C19orf44, BAAT, ANKRD37, CCDC71, PGCKA1,
WASF1, USPL1, FSIP1, IL2RB, RAC1, TSLIG3B, ERICH6, RASGRP2, BZW2, CCN5, HELZ2, FGD4, ZBTB20, PKP2, DISP1, BCAR1, BRD8, ZCCHC2, NAA38, ACSF3, ATP6AP1, MEX3D, HSP90AB1, VAV1, PTP4A2,
TOB2, MAFG, POFUT3, PEX1, FAM162A, KCNH4, EIF4A2, PMP22, COPS7B, HOGA1, H2BC4, RAB3B, GAPVD1, GTPBP10, HSPE1-MOB4, IDI1, ZFYVE27, MET, HSPA6, KLC1, MFSD11, FXN, SNAPC3, NR1D1, CELF5,
HDAC2, HOXC5, RBKS, ZNF140, PMM2, DNM1L, CEP170, COA7, RAB11FIP4, CDKL3, GSK3B, METTL25, NAA20, TMBIM6, REP15, PTOV1, SCN5A, TRABD, OTUB2, TULP2, XPO6, UBTF, PPWD1, ADAMTSL3, KIAA0319L,
COMMD2, TSPAN1, PTPN2, DPAGT1, TMEM177, HEG1, BBS2, EHMT2, NADK2, ENY2, EIF2AK1, RBM18, ZMYM3, GGNBP2, HMGN4, SPACA9, UVSSA, NUS1, ACTG1, IL1RAP, BIVM, ZNF462, FAM117A, WDR81, ATXN7L2,
DVL2, EIF3G, MRPS25, RERE, CRAMP1, ZNF416, ABTB2, RMP64, PLEKHG5, RTEL1, PCCB, FBRS, LIAT1, CD47, DUSP6, ZDHHC11, COMTD1, HRAS, TENT4A, ZNF32, WWP1, RALGAPA1, SYCE2, SFMBT1, RBM27,
ASS1, BAZ2B, CACHD1, COL6A1, SMARCA5, SLX9, PRIM1, FLNA, NDUFB10, ATAD2, WDR53, RXRB, DGKA, LTBP2, SLC19A2, ZNF280D, FASTKD1, EPC1, AGBL5, PPIL3, CNDP2, HAUS1, ATXN7L1, MAPDA, LTBP4,
ADPRS, WARS1, AP4B1, SCUBE1, EFL1, SYCP2L, TMEM97, DROSHA, GABPA, CACNA1E, TLCD3B, RFC2, C19orf81, HSD17B6, SLBP, PHAX, SEC11C, UBALD1, PHF20, C9orf152, TRIM9, CENPX, ZBTB14, KISS1R, TIGD7,
PSMB3, MBP, KLRF1, RNF166, NOL6, CASD1, SNX11, TRAPPC5, PPIL4, CCDC88A, PPP5D1P, AGO1, TIA1, FNDC3B, LSM14B, PDE2A, CETN3, IQCE, TARS2, HOXC4, DPYSL3, MRPL42, KTN1, SLC25A25, RNASE12,
PLPP7, GOSR1, PNKD, DST, HAVCR2, ZNF540, JOSD2, METTL14, ZC3H6, ANKRD13A, RPN2, DHX40, HAGH, PDE12, LMBRD2, NPDC1, GABARAPL1, WRAP73, BCKDK, SUPT7L, NODAL, RAD21, ANKRD17, LMTK3, ADAMTS1,
AQR, TRMT10C, PRPF3, KIFC1, INMT, HMOX2, EDDM13, RBBP5, DDX56, TASOR, LHFPL5, AQP5, ZNF263, ARID2, SMAP1, MAP3K11, CD81, CCDC9B, RPP21, LRTOMT, KHDC4, MRPL58, KCTD6, MRM2, SLC13A3,
TRIM44, MAPK6, GPR161, SIRT6, ATG16L2, UQCRC2, NUDT21, RTRAF, ACSL6, MCOLN1, LUC7L, EXOC5, NOTCH2, SAXO5, SUSD6, POLR3G, AIRIM, GCC2, BANF1, CENPN, NDUFS7, KCTD21, SHKBP1, KCNK1, RELCH,
PPP2R2A, SBSN, MYEOV, TMEM258, IPO4, GPANK1, LRSAM1, ANO7, RALBP1, WDR64, TMEM62, TXNL1, HMBOX1, ZBTB35, BABAM2, CHMP4B, RAB3GAP1, UBR2, ALG10B, TEFM, KDM5A, WDR87, SGO2, RHNO1, ARHGEF10,
PIGF, ODR4, BAD, SLC43A1, MYO1B, LRWD1, LYVE1, PLEKHG1, NDC1, SPCS2, EVL, THOC1, ERP27, ROBO1, RHOT2, MAGOHB, CIITA, GTF2H4, ASNSD1, TOR2A, AKAP10, PRKCZ, FZD2, CRYBG2, TBCC,
BANP, RABGAP1, SRR, DNAJC30, POT1, FBXO34, ZNF569, LRIG1, ZNF292, YIF1A, UBOX5, NIT1, DMAP1, RPS6KC1, MYO9B, BCL7C, TMEM183A, MRPS11, CLTC, GRM2, HCN1, IFRD2, LYRM4, DYNC2I1, UQCC4,
PDRG1, MTFR1L, MARVELD2, ABRAXAS2, LETM2, BRD2, KPTN, GBE1, IFT140, TAF1L, PRKACA, FBXO4, SLC27A5, CCT8, MRPL1, ATG4D, IFI44L, E2F3, MCM7, NDST1, VIM, C1orf74, FZD9, FAM76B, COPB2,
LRRC40, PLD4, TRIM49D1, NUP54, SLC38A10, ARHGEF1, XTBD1, CEP350, MIEF2, ARHGEF16, HEXIM1, SH3GL2, SNX6, ZC3H8, DDX5, LNX1, AFAP1, NUAK2, PEPD, MRPL4, PROM2, NT5DC3, GTF2H2C, MCEE, DNAJC19,
GLB1, PARVB, FIRRM, VIPAS39, SSH1, PNPT1, ZNF18, POLA1, PRSS51, STOML2, THOC7, ZNF202, MTHFSD, LYPD5, VSIG10L, ARFGEF1, MRPS23, ZFP28, NOL12, PBLD, XPOT, CATSPERG, TPT1, PRKN, HERC4,
PKNOX1, H4C1, TGFBI, DR1, THOC2, USH1G, PPP1R12B, TPM4, TBPL1, INTS9, NDUFA5, NATD1, PSEN2, THNSL2, FBXO25, SHQ1, KNTC1, ZNF875, OAZ1, DLG4, WDR31, SPINK13, MVK, PPA2, LONRF1,
RAB40C, CXCL12, TUBB, RPL13A, ADD1, ZNF214, PTPRM, NOSIP, CWC27, EIF1B, STON2, SESN1, CDIPT, SRSF11, ZNF791, HGFAC, BTBD10, SCAND1, ZNF580, PCNX1, FIBP, SLC38A9, TRABD2A, ANKS3, DNMT3B,
SUGP2, DIPK2A, TOP3A, IGSF10, SLC35A3, KLHDC10, GMPR2, LIMCH1, CYTH3, KHDC1, OASL, RPL18A, GNB2, NDUFAF4, ZNF530, TBC1D30, HPS3, FAHD1, TJP3, ATL3, MIA2, LIG3, WDR12, LACTB, POMGNT2,
LZTFL1, CALCOCO1, TBL1XR1, HEATR5A, KDM6B, BIN3, CFAP57, SCGB1D2, CDS1, GPSM2, ZNF773, AP4M1, CD320, TM9SF4, ZEB1, ADH7, PPP2R2C, ANAPC15, VN1R2, SHLD2, PRICKLE3, ZNHIT6, GUSB, TSNAX, PGAP2,
ATP5MF-PTCD1, C14orf93, PSTPIP2, HBP1, GORASP1, NOL9, TMEM145, IGFALS, SI, FBXW4, HRCT1, H2AJ, CAPNS1, RPS18, NDUFB7, ANKRD6, KMT2B, CNOT12, PPP6R3, SLX4IP, ATF7-NPFF, PPP3CC, RBL1, NAV1, NUP98,
RFX2, COG4, TRIM3, EXOC4, PSMC3, RFX3, CHRAC1, ZNF444, SLC66A2, HIKESHI, ACVR1C, SGSM1, SYNJ2BP, ZNF398, LRRC59, CRISP3, STK33, MRPL13, CLN8, SHLD3, TMEM101, ST7L, CAPN7, TBC1D24, H2AC21,
TES, LDLRAD4, GAD2, CCDC163, NUCB1, ANKS6, PTBP1, PRSS27, ARHGAP11B, SRC, ITGB3BP, MAP2, ENTPD4, NDST2, ZSCAN2, ERICH1, NFYB, FOXJ1, EN2, PLB1, ARFGEF2, CRIM1, VAMP7, G3BP2, ZNF691,
SLCO4A1, SAR1B, RNF145, HDGF, BUD13, DUSP4, FARP1, ALOXE3, ZNF227, SBF2, GIT1, RTN4, TYW2, INMT-MINDY4, CDK12, MTARC1, ZW10, HS1BP3, SEC61A1, CFAP90, WDR89, BORCS8, CFAP418, ANKRD13B, ZNF211,
IQANK1, TMPRSS6, KDM4B, GDAP1L1, PDZRN3, CREBL2, CNTN3, SNRPD3, OLFM3, CEP95, L1TD1, ZKSCAN5, CKAP2, ZNF839, ZNF567, FBXO11, NAALADL2, CSRNP1, UXS1, RAD23B, CPLANE1, RAF1, XXYLT1, MRPS14, SIPA1,
DOCK6, HINT2, VPS36, HNRNPM, TEX10, KIAA1671, MTERF3, MTMR9, MRPS15, LRMDA, COG3, ZNF491, ARPIN, MSL1, RARS1, ADGRB2, CYBC1, KRR1, SLC11A2, ZMAT5, NSUN4, SCAP, PFKFB3, ENTPD6, LSS,
ENOX2, CA10, IKZF2, BICDL2, HDIP1, SEC61A2, NUP43, ETHE1, GLDC, CAAP1, PDLIM1, NEUROD4, TMEM44, EIF2B5, PTCD2, TSLIG3C, MSANTD4, HNRNPA2B1, SEMA3D, UBQLN1, S100A11, ANP32D, STX16-NPEPL1, STX3, RPL8,
CTNNBL1, SNX17, CYP2R1, ATP5PF, ZFP41, C17orf75, NDUFA7, C2orf15, AOX1, NOTCH1, ATPAF1, PITPNC1, TPD52L1, METAP1, NUP214, BCAR3, SEC31A, COA3, LMNA, CEP104, AMZ1, STARD10, CD58, SLC22A16, FGFR4,
ASPSCR1, KICS2, HEATR3, RAET1E, NUP210L, FEM1A, CENPS-CORT, JADE1, NSMCE2, NLE1, TLE5, SIN3B, HYAL4, TEX9, CORO1C, LCN15, KCTD11, BRIP1, B3GALT4, CLCC1, FAM110B, CHP1, FHIP2A, SPATA2, AOPEP,
ASPHD1, ALKBH3, MED27, CPNE3, VXN, WWP2, ERBB2, NKAIN1, MKRN2, CFL1, ZNF30, CIAPIN1, LRRC45, RRP12, NFKBIA, APOL3, CFAP36, DYRK1A, SLC25A4, RBMS2, TTC14, MS4A14, HTD2, C1orf52, BAIAP2L1,
FGF9, ARMC6, ZNF704, MDP1, KANK1, CDC42EP4, TMEM74B, FRMD6, TSPAN3, CCNP, APBB3, WRNIP1, HERC6, SCRIB, RAI1, PTPA, TMEM204, PIERCE1, SSC4D, SH3D19, CDC42, SLC25A39, PLPP2, RAB8B, ZBTB45,
SUPT5H, SCRT1, ZCCHC8, BRMS1L, CXCL13, MTMR3, FKBP8, NEDD4, ASB11, POLR2H, STH, RBM6, TEX2, ANGPTL8, IFT56, TCERG1, STRN3, ZNF649, ZNF552, LEMD3, PFKM, ACAD8, CAMTA1, EAF1, BAIAP2L2,
PIP5K1A, ZNF850, RB1, SRPRA, HS3ST2, ORC5, XKR6, SEPTIN10, PSMD9, SUN5, SEM1, MIS18BP1, ATP6V0A1, C9orf43, HINT3, CNTRL, ULBP1, KRT80, IER5, SKIL, BRCA1, MAPK14, PPP6C, EFHD1, STX6,
QKI, SLC25A6, HDAC7, UQCR10, MCIDAS, CLIP1, NCLN, CLCN3, CTNNAL1, XCR1, FOXJ3, TSFM, RAB33B, NDUFAF1, PATJ, ELMO3, ARHGEF3, FANCC, GNB4, LRRC9, MAPK8, ZNF573, STIP1, PSMC2, AKT2,
ATXN2L, DCAF13, DNAH14, TUBA4A, NSRP1, GUCD1, MXI1, TEX14, DLGAP4, LAT, PPP1R14B, PLEKHF2, MIPOL1, GLYR1, STRBP, BARHL1, SAP30, TP53I11, TMEM105, LIPA, EXO5, VAT1, TLE4, IL13RA1, SRP19,
QTMAN, CARD19, GPRIN1, UBAP2, CDKAL1, RAD54L, CACTIN, XRN1, PRKAR1A, BRD7, SPRYD4, TDP1, CTNNA3, KIF3C, MCAT, ABHD3, DAZAP1, IFTAP, DRD3, APRT, TNFAIP2, DTX1, EDRF1, ATP7A, H2AC4,
PRTG, NAGPA, LEO1, CBX6, MVB12B, UTP11, CDC40, SH2D3A, SLC2A9, SIRPA, TMEM39A, ANKRD12, FHL2, WDFY2, DDX23, RGS5, RAB1A, API5, CC2D1A, CNTNAP1, TMEM11, ANK3, ISG20, CCDC183, RPL3,
RPS6KB2, TONSL, HYPK, INO80B, NECAB3, CDK13, CREG2, UROD, SPAG5, IKBKE, PGAM5, FARS2, KRTAP10-5, HAX1, HECTD4, CCDC159, FTO, CEP135, GLI2, SLC5A3, USP35, BPIFB3, MROH1, KIAA1191, RBIS,
SARDH, ATG101, ZNF689, GRIA2, IPO8, PCDHGA8, TRAPPC8, ASIC3, ZNHIT3, TOPBP1, PLEKHM3, SPECC1, PEX5L, COL4A6, DHFR2, CDKN2C, C11orf68, DDX1, PATZ1, MOGAT2, XRCC5, PTDSS2, ATF1, CCDC124, ERBB3,
KLHL35, CAD, DGKZ, TMEM18, BAP18, MPHOSPH10, RPP14, POLG, DPP9, CNIH4, RIC8A, MLLT10, C1orf21, TMEM160, UBE2F-SCLY, SLC39A8, IL20RA, THYN1, KDM5C, MITD1, TMEM130, TRAK2, AP1M2, PKHD1L1, ANKRD54,
NBPF26, SPESP1, R3HCC1, HMGA1, IRF2BP1, OSBPL1A, CAMKK2, CEP295, RORC, DHX16, SERINC5, MMP7, SPG21, ATR, RTF2, LRRC4C, ASPH, ODC1, PFDN1, OCC1, TMEM184B, UNC5B, SKP2, ANKRD40, INPP5K,
SENP6, DYNLRB1, PPIE, SCAF1, ALKBH4, BLOC1S4, ZNF383, SNX27, DAAM1, MTA2, FGD6, NRDC, SLC12A2, ARHGEF26, MESP1, CASC3, PAFAH2, SRSF7, TMEM125, VASN, SMC3, FAM187A, TMEM150A, DLL4, MED18
